# growth plate cartilage chondrocyte morphogenesis

Organism: Mus musculus
Source: Gene Ontology annotations
Aspect: biological process
Evidence codes: IMP mutant phenotype

The process in which the structures of a chondrocyte in the growth plate cartilage are generated and organized.

Genes annotated directly (1):
- Matn1 (matrilin 1, cartilage matrix protein): acts upstream of or within, IMP PMID:16877353

Identifier: GO:0003429
Parent terms: is a growth plate cartilage morphogenesis; is a chondrocyte morphogenesis; part of growth plate cartilage chondrocyte differentiation
